Organism: Homo sapiens
Source: GeneSigDB
Tissue: Breast
Study organism: Human
Platform: affy_HG-Focus
Source paper: PMID 15930270, Table21

Genes (27):
TM7SF2 PSG5 CDKN1A CUL4B FDXR ANXA4 NLK COL4A5 DDB2 COL11A1 PDE5A THBS3 KCNN2 CCNG1 TAGLN PSTPIP2 MFGE8 RGS20 GAMT TIGAR COPZ2 APLP1 UGCG TNFRSF10D ACTA2
TNFRSF10B SERPINE1

Signature: Breast_Milyavsky05_38genes_p53
Table 2. Genes whose expression was down-regulated upon endogenous p53 inactivation NOTE
